GO term: protein hexamerization
Species: Sus scrofa
Database: Gene Ontology annotations
Description: The formation of a protein hexamer, a macromolecular structure consisting of six noncovalently associated identical or nonidentical subunits.
Identifier: GO:0034214
Synonyms: protein hexamer assembly; protein hexamer biosynthesis; protein hexamer biosynthetic process; protein hexamer formation
Parent terms: is a protein complex oligomerization
Aspect: biological process
Evidence codes: IEA electronic annotation; ISS sequence or structural similarity

Genes annotated directly (1):
- SPAST (spastin): involved in, IEA; ISS

Genes annotated directly: involved in, IEA (12):
- FIGNL1 (fidgetin like 1)
- LETM1 (leucine zipper and EF-hand containing transmembrane protein 1)
- LRRC8A (leucine rich repeat containing 8 VRAC subunit A)
- LRRC8C (leucine rich repeat containing 8 VRAC subunit C)
- LRRC8D (leucine rich repeat containing 8 VRAC subunit D)
- MAT2A (methionine adenosyltransferase 2A)
- NME1 (NME/NM23 nucleoside diphosphate kinase 1)
- NME3 (NME/NM23 nucleoside diphosphate kinase 3)
- NME4 (NME/NM23 nucleoside diphosphate kinase 4)
- PRPS2 (phosphoribosyl pyrophosphate synthetase 2)
- TWNK (twinkle mtDNA helicase)
- UGDH (UDP-glucose 6-dehydrogenase)
